Organism: Rattus norvegicus
Source: miEAA, GO Annotations indirect mature

microRNAs (1):
- rno-miR-434-3p

microRNA set: U6 snRNA binding (GO:0017070)
